Organism: Saccharomyces cerevisiae S288C
Source: Saccharomyces Genome Database phenotype annotations

Genes whose perturbation gives this phenotype (1):
- OLE1 (stearoyl-CoA 9-desaturase): unspecified, classical genetics, 4- to 8-fold higher concentrations of YTX-465 required to inhibit growth relative to wt PMID:30517862; unspecified, classical genetics, 4- to 8-fold higher concentrations of YTX-465 required to inhibit growth relative to wt; resistant t PMID:30517862

Phenotype: resistance to chemicals: increased (YTX-465)
Parent terms: is a resistance to chemicals: increased
